Transcription factor: ALX3 (ALX homeobox 3)
Species: Homo sapiens
Database: ChEA3 tissue library, skin
Content: genes co-expressed with the factor in samples of this tissue

Co-expressed genes (300):
RP11-713C19.1, RPS3AP3, AC010095.6, DEFB109B, TRAF2, REN, TAS1R3, PRSS2, MEIS3P1, OXCT2, RP11-16L9.1, RPSAP9, MEIS3P2, NFU1P1, LHX9, RPL7P17, RP11-46A10.6, RPL12P47, HMGB1P18, CTA-440B3.1, AC138645.1, PNRC2P1, ARMCX7P, SETP21, BID,
PDRG1, CTD-3214H19.12, MEF2B, RP11-256K7.1, ALG1L9P, MAMSTR, RP11-560B16.5, RPS20P35, TMED10P1, AC007881.4, AC005262.4, RPL35AP31, TM9SF1, B3GNT8, RPL34P26, NUP85, RPAP3, TMEM177, RP11-65N13.6, CYP21A1P, THUMPD3, RP11-6K23.1, HMGN1P38, INAFM1, ROCK1,
TM4SF4, RPL17P44, SULT1A3, GJC1, MAP7D2, CYCSP23, RP11-466F5.9, VHL, TECRP1, HS3ST3A1, RP11-142L4.2, RP11-1166P10.1, APOC4, TEDC2, CHIAP2, RP3-406A7.3, RP11-667K14.8, AC073610.5, RP5-878I13.1, SUDS3P1, UPF3B, AC000095.12, ATP5F1AP3, GPR62, TMEM39B,
FAAP24, CKLF, RP11-844P9.2, RNF166, RP11-760D2.13, RPL26P19, RPL21P12, AC012501.3, DNAJA1P2, RPUSD4, RP11-872D17.8, RPL17P33, BANP, CELA3B, RP11-832N8.1, ZMAT3, ADAT1, RP11-622A1.1, GP5, AC006483.5, ERVK3-1, AC141586.5, RPL34P1, RPS20P24, GS1-388B5.1,
WASHC2EP, BLACE, CTB-63M22.1, RPSAP29, SRXN1, USP13, RP11-265B8.5, MROH7-TTC4, RP11-544A12.5, EBNA1BP2, RP11-443F16.1, PDC, RP11-175B9.3, NAT14, RP11-144L1.8, ARV1, RP1-140J1.4, SNHG33, GARIN2, SMDT1, ZNF487, HOXC9, ISCA2, PROX2, RP11-737O24.3,
GNB1L, RPL5P27, HSP90AA5P, HMGN1P8, SDR16C6P, RPS24P12, SPATA31A7, RSL24D1P8, RNF24, CRLF1, RP1-52D1.1, CGGBP1, HMGB1P5, NEDD8, ZNF576, SDR39U1, C1orf174, ANKS3, XPNPEP3, RPS23P6, ZFP41, RP11-19G24.2, FOXD4L1, PRSS1, CCNE1,
PDSS1, RP11-118F2.2, MOCS1, TACC3, RPL5P29, CTD-2550O8.7, PCDHGA1, SPACA6, FNBP1P1, RAD1, SLC17A8, LRRC37A16P, EME1, DNAJC12, ANKS6, RPF2, G6PC2, BMS1P3, ARMCX4, UNC119, KARS1P1, HTR7P1, MRPL11, PADI4, TUBBP6,
AC113404.1, RP1-253B10.1, RP11-209M4.1, RPL12P1, TTC4, RPSAP49, RPL12P33, MED16, BABAM1, SNX29P1, KLK2, RP11-252P18.1, MRPL35P3, BABAM2, ZBTB47, NME1, ZCRB1, RAX2, NOL10, BCL2L2-PABPN1, DNAJC4, GALNT9, POLR2J, OXCT2P1, CTC-539A10.7,
RPL7P19, AC009302.2, FAM13B, PINX1, SLC36A3, MYL6, RP11-756P10.3, PRELID3A, RPUSD1, ZNF347, RBX1, WBP4, MIGA1, RPSAP74, ASB14, BTD, RP11-321C24.4, KNSTRN, PCDHB19P, DGAT1, NDUFAF6, PLPP4, NHERF2, YWHAZP3, RPL7P60,
TMEM185A, RGS14, RP11-37J13.1, TAF1B, GMPPB, SNTA1, RPL7P13, PSME1, AARSD1, GOLGA6L7, RPL4P5, DMAC1, CHKB, FHOD1, RNASEH2A, C12orf43, RP11-168J18.6, TBC1D27P, RP11-563H6.1, RP11-643G16.4, NR3C2, GAPDHP40, RPL3P4, GFI1B, PHETA1,
TIMM22, VN1R2, ZNF12, RP11-386I23.1, RPS18P9, RSU1P2, GABRA6, RAB29, GPR12, IPO5P1, ACBD5, CCDC74BP1, INTS12, PVRIG, NCR1, MRPL54, MBOAT7, PIH1D1, NDUFB11, APOF, RP11-457M11.6, CHCHD6, CPB1, RP11-330L19.2, RP11-104C4.6,
FAM149B1, SEC61B, GAPDHP68, CTD-2349B8.1, TCEAL3, USP42, AP000580.1, TP53, RP11-133K1.1, KRT18P25, XXBAC-BCX105G6.12, GPR132, STMN1, ZNF552, UTP14A, KHDRBS3, RP11-114H7.1, SHC1P2, HSPD1P6, SCTR, AGXT, CTD-2545M3.6, GSPT1, ANKFY1, RPL21P122
